Organism: Homo sapiens
Source: Harmonizome dataset Pathway Commons Protein-Protein Interactions
Set type: interacting protein
Association: protein-protein associations from low-throughput or high-throughput protein-protein interaction data
Measurement: association by data aggregation

Genes (4):
- APP (amyloid beta precursor protein)
- LHCGR (luteinizing hormone/choriogonadotropin receptor)
- FSHB (follicle stimulating hormone subunit beta)
- CGA (glycoprotein hormones, alpha polypeptide)

Gene set: CGB8
chorionic gonadotropin, beta polypeptide 8. This gene is a member of the glycoprotein hormone beta chain family and encodes the beta 8 subunit of chorionic gonadotropin (CG). Glycoprotein hormones are heterodimers consisting of a common alpha subunit and an unique beta subunit which confers biological specificity. CG is produced by the trophoblastic cells of the placenta and stimulates the ovaries to synthesize the steroids that are essential for the maintenance of pregnancy. The beta subunit of CG is encoded by 6 genes which are arranged in tandem and inverted pairs on chromosome 19q13.3 and contiguous with the luteinizing hormone beta subunit gene. [provided by RefSeq, Jul 2008] (NCBI Entrez Gene Database, 94115)
Link: http://www.ncbi.nlm.nih.gov/gene/94115
